Organism: Homo sapiens
Source: DisGeNET, all sources
Class: Finding

Score 0.1 to 0.3 (16):
CBS, COL1A1, COL1A2, IDUA, TONSL, NOTCH2, NOTCH3, SERPINF1, PYCR1, AIP, USP8, MBTPS2, TENT5A, FKBP10, GORAB, IFITM5

Disease: Biconcave vertebral bodies
UMLS: C1856087
